Disease: purpura
Species: Homo sapiens
Database: Alliance of Genome Resources disease annotations
Description: Purplish or brownish red discoloration, easily visible through the epidermis, caused by hemorrhage into the tissues. When the size of the discolorization is >2-3 cm it is generally called Ecchymoses (ECCHYMOSIS).
Identifier: DOID:3326
Synonyms: petechiae; purpuras; purpuric disorder
Parent terms: is a blood coagulation disease; is a hemorrhagic disease; is a Skin Manifestations; is a Hemorrhage
Child terms with annotated genes: IgA vasculitis (14); Thrombocytopenic Purpura (29)
Evidence codes: IAGP association of genotype and phenotype

Associated genes (1):
- IL13 (interleukin 13): implicated, IAGP PMID:16166103

Further genes annotated to more specific terms (40):
ACE, ADAMTS13, AGT, ALB, CCL2, CD36, CD40, CD40LG, CD86, DNMT3A, DNMT3B, FAS, FCGR2A, FCGR2B, FCGR3A, HLA-DQA1, HLA-DQB1, HLA-DRB1, HMOX1, IGF1, IL10, IL18, IL1A, IL1RN, IL2,
IL27, IL4, IL5, ITGB3, KNG1, MEFV, MIR130A, MIR409, PLAT, PON1, PROC, PTPN22, TFPI, TGFB1, VWF
